spondyloepimetaphyseal dysplasia-short limb-abnormal calcification syndrome
Homo sapiens, GenCC gene-disease validity submissions

Identifier: MONDO:0010077

Genes (1):
- DDR2 (discoidin domain receptor tyrosine kinase 2): moderate (autosomal recessive, Ambry Genetics); definitive (autosomal recessive, ClinGen) PMID:11375938 PMID:18201965; strong (autosomal recessive, Labcorp Genetics (formerly Invitae)) PMID:251184 PMID:11375938; supportive (autosomal recessive, Orphanet) PMID:19110212; 2 more
